Gene group: Dihydrofolate reductase family (DHFR)
Species: Homo sapiens
Database: HGNC gene groups
Description: Dihydrofolate reductase (DHFR) activity is an important enzymatic function that resides within the one carbon metabolism (OCM) pathway. Its central role in cellular metabolism in support of cell division and proliferation has made DHFR an attractive and successful drug target. Methotrexate is a direct inhibitor of DHFR. There are two human genes capable of encoding dihydrofolate reductase: intron-containing DHFR and a retrogene, DHFR2, which shares 92% amino acid sequence identity with DHFR. Although DHFR2 is transcribed, targeted proteomics analysis found only a low abundance of translated protein in human embryonic heart and no evidence of DHFR2 protein in adult cells. DHFR2 functionality may lie at the RNA level. References: PMID:38224738.
Identifier: HGNC group 3457

Members (2):
- DHFR (dihydrofolate reductase)
- DHFR2 (dihydrofolate reductase 2)
